hereditary systemic amyloidosis 2
Drosophila melanogaster, Alliance of Genome Resources disease annotations

An amyloidosis that is characterized by the abnormal deposition of amyloid proteins that is located in the visceral organs, primarily the kidneys.

Identifier: DOID:0050636
Synonyms: AMYLD2; amyloidosis 8; amyloidosis VIII; familial renal amyloidosis; familial visceral amyloidosis; FAMILIAL VISCERAL AMYLOIDOSIS, OSTERTAG TYPE
Parent terms: is a autosomal dominant disease; is a Familial Amyloidosis
Evidence codes: IEA electronic annotation

Associated genes (7):
- CG7798 (uncharacterized protein): implicated via orthology, IEA based on LYZ (Hsa)
- LysB (Lysozyme B): implicated via orthology, IEA based on LYZ (Hsa)
- LysD (Lysozyme D): implicated via orthology, IEA based on LYZ (Hsa)
- LysE (Lysozyme E): implicated via orthology, IEA based on LYZ (Hsa)
- LysP (Lysozyme P): implicated via orthology, IEA based on LYZ (Hsa)
- LysS (Lysozyme S): implicated via orthology, IEA based on LYZ (Hsa)
- LysX (Lysozyme X): implicated via orthology, IEA based on LYZ (Hsa)
